Set: IL1F10
Species: Homo sapiens
Database: Harmonizome dataset Pathway Commons Protein-Protein Interactions
Description: interleukin 1 family, member 10 (theta). The protein encoded by this gene is a member of the interleukin 1 cytokine family. This gene and eight other interleukin 1 family genes form a cytokine gene cluster on chromosome 2. This cytokine is thought to participate in a network of interleukin 1 family members to regulate adapted and innate immune responses. Two alternatively spliced transcript variants encoding the same protein have been reported. [provided by RefSeq, Jul 2008] (NCBI Entrez Gene Database, 84639)
Link: http://www.ncbi.nlm.nih.gov/gene/84639
Set type: interacting protein
Association: protein-protein associations from low-throughput or high-throughput protein-protein interaction data
Measurement: association by data aggregation

Genes (1):
IL1R1
